Organism: Caenorhabditis elegans
Source: WormEnrichr library Coexpression Predicted GO Biological Process 2018
Set type: genes predicted for the term from their co-expression with genes already linked to it

Genes (200):
aagr-1, abch-1, abhd-3.1, acox-1.6, aex-1, aqp-4, arl-3, asm-2, asm-3, asp-12, asp-14, asp-3, asp-4, asp-5, asp-6, ast-1, B0205.4, B0252.1, bbs-2, bbs-8, bro-1, bus-17, C26B9.5, C26C6.9, C55A6.7,
calf-1, cav-2, cbl-1, cdf-2, cdr-1, ceh-22, ceh-31, che-13, cka-2, clec-264, clec-52, clec-7, clec-71, clec-82, clhm-1, cln-3.1, cln-3.3, cnnm-2, coq-1, cpr-6, cpr-9, ctl-2, ctsa-1.2, cup-16, cyp-33C4,
cyp-33C7, cyp-33C9, cyp-33E2, cyp-33E3, cyp-34A10, cyp-34A9, cyp-37B1, D2030.2, dhs-21, dma-1, dyf-1, dyf-18, egl-38, ehn-3, ets-4, ets-9, F09C8.1, F19C7.4, F25E2.3, F26E4.3, F30F8.9, F35C8.5, F41E7.2, F43C11.7, F48F7.3,
F49E12.10, F56F10.1, F57B9.1, F59F5.3, fat-6, fshr-1, ftn-1, galt-1, gba-1, gba-4, glc-1, gpa-17, gpx-5, gst-10, gst-42, hacl-1, haly-1, hgo-1, hlh-13, hlh-6, hyl-1, ift-20, ifta-2, jun-1, K07C11.10,
K07E3.4, K12H4.7, kqt-2, lec-8, lfe-2, lgc-20, lgc-27, lgc-28, lgc-44, lgmn-1, lin-18, lipl-5, lpr-1, lpr-4, lpr-6, lys-4, maoc-1, math-38, mboa-2, mdl-1, mig-1, mig-17, mks-2, mks-3, mksr-1,
mksr-2, mls-1, mul-1, nekl-2, nhr-8, nhx-1, nipi-4, nlp-40, nmgp-1, nphp-1, nspg-6, nstp-10, nuc-1, osm-12, osm-6, pah-1, pbo-4, pcp-1, pfut-1, plpp-1.2, prx-13, psd-1, pst-2, qdpr-1, R05G6.5,
R07B7.9, R07E3.1, R09F10.1, R102.4, rhr-1, ric-19, sek-4, sek-6, sgn-1, slc-25A29, slc-28.1, slc-9B.2, smf-3, spp-1, spp-2, spp-5, sptl-1, srp-6, srp-8, sulp-8, sup-9, T09F5.1, tap-1, tbc-3, tmem-135,
tmem-218, tmem-231, ttm-5, twf-2, unc-14, unc-3, unc-42, unc-69, unc-98, vps-25, W02B12.1, W09D10.5, xbx-1, Y105C5A.24, Y32F6A.5, Y40H7A.10, Y47G6A.5, Y51A2D.13, Y51B9A.9, Y65B4BR.1, Y73B6BL.37, Y7A5A.1, zipt-16, zipt-2.1, ZK792.7

Gene set: phospholipid metabolic process (GO:0006644)
